# immunodeficiency 73b with defective neutrophil chemotaxis and lymphopenia

Organism: Mus musculus
Source: Rat Genome Database disease ontology annotations
Evidence codes: IAGP association of genotype and phenotype; ISO sequence orthology

A combined immunodeficiency characterized by onset of recurrent infections in infancy or early childhood and variable immune system abnormalities including B- and T-cell lymphopenia, decreased immunoglobulin subsets, decreased TCR excision circles and dysfunctional T cells, decreased NK cells, neutropenia, and impaired neutrophil chemotaxis that has material basis in heterozygous gain-of-function mutation in the RAC2 gene on chromosome 22q13.1.

Genes annotated directly (1):
- Rac2 (Rac family small GTPase 2): IAGP from MouseDO; ISO from OMIM; ISO from ClinVar PMID:25741868

Identifier: DOID:0112061
Synonyms: IMD73B; Immunodeficiency 73B
Parent terms: is a autosomal dominant disease; is a combined immunodeficiency
